GO term: L-tyrosine catabolic process
Species: Xenopus tropicalis
Database: Gene Ontology annotations
Description: The chemical reactions and pathways resulting in the breakdown of L-tyrosine.
Identifier: GO:0006572
Synonyms: tyrosine breakdown; tyrosine catabolism; tyrosine degradation
Parent terms: is a amino acid catabolic process; is a aromatic amino acid catabolic process; is a proteinogenic amino acid catabolic process
Aspect: biological process
Evidence codes: IBA biological aspect of ancestor; IEA electronic annotation; ISS sequence or structural similarity

Genes annotated directly (4):
- fah (fumarylacetoacetate hydrolase (fumarylacetoacetase)): acts upstream of or within, IEA | involved in, IBA
- tat (tyrosine aminotransferase): involved in, IBA
- hpd-like.2 (4-hydroxyphenylpyruvate dioxygenase like gene 2): acts upstream of or within, ISS; IEA | involved in, IBA
- hpd (4-hydroxyphenylpyruvate dioxygenase): acts upstream of or within, IEA | involved in, IBA
